# Hyponatremia

Organism: Homo sapiens
Source: DisGeNET, all sources
Class: Disease or Syndrome

Score 0.3 or more (4):
- AVP (arginine vasopressin)
- TRPV4 (transient receptor potential cation channel subfamily V member 4)
- IFNG (interferon gamma)
- OXT (oxytocin/neurophysin I prepropeptide)

Score 0.1 to 0.3 (37):
- AVPR2 (arginine vasopressin receptor 2)
- CA12 (carbonic anhydrase 12)
- SCNN1G (sodium channel epithelial 1 subunit gamma)
- CYP11B2 (cytochrome P450 family 11 subfamily B member 2)
- NR3C2 (nuclear receptor subfamily 3 group C member 2)
- NR0B1 (nuclear receptor subfamily 0 group B member 1)
- ALB (albumin)
- CLCNKA (chloride voltage-gated channel Ka)
- CLCNKB (chloride voltage-gated channel Kb)
- CPOX (coproporphyrinogen oxidase)
- CTNS (cystinosin, lysosomal cystine transporter)
- CYP11A1 (cytochrome P450 family 11 subfamily A member 1)
- CYP11B1 (cytochrome P450 family 11 subfamily B member 1)
- SLC26A3 (solute carrier family 26 member 3)
- HMBS (hydroxymethylbilane synthase)
- HSD3B2 (hydroxy-delta-5-steroid dehydrogenase, 3 beta- and steroid delta-isomerase 2)
- MC2R (melanocortin 2 receptor)
- NFKB2 (nuclear factor kappa B subunit 2)
- OCRL (OCRL inositol polyphosphate-5-phosphatase)
- PRF1 (perforin 1)
- REN (renin)
- SCN4A (sodium voltage-gated channel alpha subunit 4)
- SCNN1A (sodium channel epithelial 1 subunit alpha)
- SCNN1B (sodium channel epithelial 1 subunit beta)
- STAR (steroidogenic acute regulatory protein)
- BSND (barttin CLCNK type accessory subunit beta)
- NUP214 (nucleoporin 214)
- ELP1 (elongator acetyltransferase complex subunit 1)
- TBX19 (T-box transcription factor 19)
- TXNRD2 (thioredoxin reductase 2)
- MAGED2 (MAGE family member D2)
- NNT (nicotinamide nucleotide transhydrogenase)
- TDP2 (tyrosyl-DNA phosphodiesterase 2)
- SAMD9 (sterile alpha motif domain containing 9)
- SARS2 (seryl-tRNA synthetase 2, mitochondrial)
- MRAP (melanocortin 2 receptor accessory protein)
- PLVAP (plasmalemma vesicle associated protein)

Score below 0.1, mostly text-mined (68):
AQP2 CRP AGT POMC CYP2D6 ACE LGI1 RAPGEF5 CSF2 EMP1 GH1 HCRT IL6 LAMC2 APLN ADD1 AGTR1 AQP1 AQP4 ATM BDNF BRAF CD19 CFTR CMM
COMT CORT CSF3 DMBT1 ERCC2 ESR1 FGA GPT HCRTR1 HSD11B2 HSP90AA1 KCNJ1 NPPB ABCB1 MAP2K7 RORC RYR1 SCT SLC2A1 SLC6A2 SLC6A3 TCF21 TYMS SLC33A1 CLDN16
TBC1D9 NBEAL2 PLA2G15 CNTNAP2 ERAL1 SLC17A5 SGSM3 ACSS2 CORO7 ACCS FOXP2 KLHL40 COPD CPP MALAT1 NPS PGR-AS1 LOC107987479

UMLS: C0020625
